Compound: carfilzomib
Species: Homo sapiens
Database: DrugCentral

Targets (9):
- PSMB5 (proteasome 20S subunit beta 5): inhibitor; mechanism of action; pIC50 8.222; enzyme
- PSMB9 (proteasome 20S subunit beta 9): pIC50 5.62; enzyme
- PSMB2 (proteasome 20S subunit beta 2): pIC50 6.69; enzyme
- PSMB8 (proteasome 20S subunit beta 8): pIC50 7.85; enzyme
- PSMB10 (proteasome 20S subunit beta 10): pIC50 6.21; enzyme
- PSMB1 (proteasome 20S subunit beta 1): pIC50 5.84; enzyme
- CTSB (cathepsin B): pIC50 4.96; enzyme
- GSTO1 (glutathione S-transferase omega 1): pIC50 6.82; unclassified
- KCNH2 (potassium voltage-gated channel subfamily H member 2): pIC50 4.04; ion channel
